CHEMBL119841
Homo sapiens, DSigDB

Evidence: ChEMBL activity

Targets (5):
- CYP3A4 (cytochrome P450 family 3 subfamily A member 4): Potency 1584.9 nM; AC50 1584.89 nM
- CYP2C19 (cytochrome P450 family 2 subfamily C member 19): Potency 15848.9 nM; AC50 15848.9 nM
- CLK4 (CDC like kinase 4): Potency 7079.5 nM; Potency 11220.2 nM; Potency 5011.9 nM
- CYP1A2 (cytochrome P450 family 1 subfamily A member 2): AC50 398.11 nM
- CYP2D6 (cytochrome P450 family 2 subfamily D member 6 (gene/pseudogene)): AC50 15848.9 nM; Potency 15848.9 nM
